Human papillomavirus 132 E1 (gene: E1)
Homo sapiens, Enrichr library Virus-Host PPI P-HIPSTer 2020

Set type: human proteins that interact, or are predicted to interact, with a virus or viral protein
Resource: http://phipster.org/

Genes (26):
APP, RB1, BRCA1, CD8A, UBC, TAP2, RAD23B, RBL1, ESR1, TARS1, RBL2, VCAM1, SRC, ELAVL1, STAT3, NPM1, EP300, TRIM28, ATM, SQSTM1, SUMO1, STAT1, FN1, GRB2, TK1,
VCP
